Liver-L2-CD8 T
Homo sapiens, Enrichr library Azimuth 2023

Set type: marker genes of a cell type
Resource: https://azimuth.hubmapconsortium.org/

Genes (9):
- CD2 (CD2 molecule)
- CD3D (CD3 delta subunit of T-cell receptor complex)
- CD3E (CD3 epsilon subunit of T-cell receptor complex)
- CD69 (CD69 molecule)
- CD8A (CD8 subunit alpha)
- CD8B (CD8 subunit beta)
- CST7 (cystatin F)
- DUSP2 (dual specificity phosphatase 2)
- GZMK (granzyme K)
